Compounds and their targets, Probes & Drugs
Organism: Homo sapiens
Each line gives the genes, then the name.

DPP4 (biochemical pActivity 9.15) -> SYR-472
DPP4 (biochemical pActivity 9.22) -> SP-2086 H3PO4
DPP4 (biochemical pActivity 9.4); FAP (biochemical pActivity 6.43) -> Xanthine/amino piperidine compound 1
DPP4 (biochemical pActivity 9.68) -> LINAGLIPTIN
DPP4 (cellular pActivity 5.55) -> PD036834
DPP4 (competitive inhibitor; biochemical pActivity 8.26); DPP8 (biochemical pActivity 4.43); DPP9 (biochemical pActivity 4.72) -> ZY15557
DPP4 (covalent) -> PD135563
DPP4 (covalent) -> PD135572
DPP4 (covalent) -> PD135580
DPP4 (covalent) -> PD140167
DPP4 (covalent; biochemical pActivity 4.05); DPP8 (covalent) -> PD134827
DPP4 (covalent; biochemical pActivity 4.33) -> PD135574
DPP4 (covalent; biochemical pActivity 4.38); DPP8 (covalent; biochemical pActivity 4.15) -> PD134791
DPP4 (covalent; biochemical pActivity 4.51) -> PD135569
DPP4 (covalent; biochemical pActivity 4.66) -> PD135567
DPP4 (covalent; biochemical pActivity 5.3) -> PD135556
DPP4 (covalent; biochemical pActivity 5.3); ANPEP (biochemical pActivity 4.08) -> PD135584
DPP4 (covalent; biochemical pActivity 5.54) -> PD140136
DPP4 (covalent; biochemical pActivity 5.64) -> PD135587
DPP4 (covalent; biochemical pActivity 5.79) -> PD140154
DPP4 (covalent; biochemical pActivity 5.85) -> PD135558
DPP4 (covalent; biochemical pActivity 5.88) -> PD140188
DPP4 (covalent; biochemical pActivity 5.89) -> PD140173
DPP4 (covalent; biochemical pActivity 6.06); OPRM1 (biochemical pActivity 4.87); OPRD1 (biochemical pActivity 4.12; cellular pActivity 4.12) -> PD140162
DPP4 (covalent; biochemical pActivity 6.12) -> PD140164
DPP4 (covalent; biochemical pActivity 6.14) -> PD140150
DPP4 (covalent; biochemical pActivity 6.15) -> PD135589
DPP4 (covalent; biochemical pActivity 6.22) -> PD135553
DPP4 (covalent; biochemical pActivity 6.3) -> PD135591
DPP4 (covalent; biochemical pActivity 6.4) -> PD135560
DPP4 (covalent; biochemical pActivity 6.5) -> PD140177
DPP4 (covalent; biochemical pActivity 6.84) -> PD140192
DPP4 (covalent; biochemical pActivity 6.99) -> PD140197
DPP4 (covalent; biochemical pActivity 7.12) -> PD140146
DPP4 (covalent; biochemical pActivity 7.27) -> PD140181
DPP4 (covalent; biochemical pActivity 7.31) -> PD140183
DPP4 (covalent; biochemical pActivity 7.36) -> PD140195
DPP4 (covalent; biochemical pActivity 7.44) -> PD135578
DPP4 (covalent; biochemical pActivity 7.48) -> PD140165
DPP4 (covalent; biochemical pActivity 7.52) -> PD135565
